# Churg-Strauss syndrome

Organism: Homo sapiens
Source: DISEASES (Jensen lab), experiments channel; confidence from 1 to 5

A vasculitits that is systemic vasculitis realized as blood vessel inflammation and has symptom asthma along with hay fever, rash and gastrointestinal bleeding.

Genes annotated directly: confidence 2, TIGA (4):
HLA-DQA1 HLA-DQA2 HLA-DQB2 HLA-DRB1

Genes annotated directly: confidence 1, TIGA (6):
ACOXL, BCL2L11, OTOGL, PPP1R12A, TSLP, WDR36

Identifier: DOID:3049
Synonyms: allergic angiitis; Allergic Angiitis and Granulomatosis; Allergic Granulomatosis; allergic granulomatosis angiitis; Allergic Granulomatous and Angiitis; Allergic Granulomatous Angiitis
Parent terms: is a Granuloma; is a Anti-Neutrophil Cytoplasmic Antibody-Associated Vasculitis
